Velopharyngeal Insufficiency
Homo sapiens, DisGeNET, all sources

UMLS: C0042454
Class: Disease or Syndrome

Score 0.1 to 0.3 (24):
- BMP4 (bone morphogenetic protein 4)
- CDH1 (cadherin 1)
- COL2A1 (collagen type II alpha 1 chain)
- DLG1 (discs large MAGUK scaffold protein 1)
- DLX4 (distal-less homeobox 4)
- IRF6 (interferon regulatory factor 6)
- MSX1 (msh homeobox 1)
- NEK1 (NIMA related kinase 1)
- NECTIN1 (nectin cell adhesion molecule 1)
- TBX1 (T-box transcription factor 1)
- UBB (ubiquitin B)
- DGCR6 (DiGeorge syndrome critical region gene 6)
- ESS2 (ess-2 spliceosome associated protein)
- TP63 (tumor protein p63)
- ARHGAP29 (Rho GTPase activating protein 29)
- DGCR2 (DiGeorge syndrome critical region gene 2)
- SF3B4 (splicing factor 3b subunit 4)
- RAI1 (retinoic acid induced 1)
- RLIM (ring finger protein, LIM domain interacting)
- DGCR8 (DGCR8 microprocessor complex subunit)
- SELENON (selenoprotein N)
- GRHL3 (grainyhead like transcription factor 3)
- TUBB6 (tubulin beta 6 class V)
- LAMA1 (laminin subunit alpha 1)

Score below 0.1, mostly text-mined (3):
- COMT (catechol-O-methyltransferase)
- OTX2 (orthodenticle homeobox 2)
- TSPAN10 (tetraspanin 10)
